positive regulation of keratinocyte apoptotic process
Gallus gallus, Gene Ontology annotations

Any process that activates or increases the frequency, rate or extent of keratinocyte apoptotic process.

Identifier: GO:1902174
Synonyms: up regulation of keratinocyte apoptotic process; up-regulation of keratinocyte apoptotic process; upregulation of keratinocyte apoptotic process
Parent terms: is a regulation of keratinocyte apoptotic process; is a positive regulation of epithelial cell apoptotic process
Regulates: positively regulates keratinocyte apoptotic process
Aspect: biological process
Evidence codes: IEA electronic annotation

Genes annotated directly (3):
- SFRP4 (secreted frizzled related protein 4): involved in, IEA
- GSN (gelsolin): involved in, IEA
- PIAS4 (protein inhibitor of activated STAT 4): involved in, IEA
